Organism: Homo sapiens
Source: Harmonizome dataset GO Biological Process Annotations 2015
Set type: biological process

Genes (8):
SIX1, SMO, THBS4, ITGB1BP1, SIX4, BIN3, ROCK1, NET1

Gene set: myoblast migration
The orderly movement of a myoblast from one site to another, often during the development of a multicellular organism. A myoblast is a cell type that, by fusion with other myoblasts, gives rise to the myotubes that eventually develop into skeletal muscle fibers. (Gene Ontology, GO_0051451)
Link: http://amigo.geneontology.org/amigo/term/GO:0051451
